kinesin binding (GO:0019894)
Caenorhabditis elegans, WormEnrichr library GO Molecular Function AutoRIF Predicted zscore

Set type: genes predicted for the term from their co-expression with genes already linked to it

Genes (200):
madd-2, ZK287.1, unc-41, glc-3, syd-2, inx-1, tbc-8, F54C8.6, jmjd-3.1, zag-1, Y39G10AR.11, ida-1, K09F5.6, ncx-3, gogo-1, ddr-1, unc-44, unc-80, cutl-26, F10E7.9, F07A5.4, F07C6.4, nlr-1, dip-2, gbb-1,
sma-9, dyn-1, pitp-1, Y64G10A.7, syd-1, cpna-5, unc-26, syd-9, Y67D8C.9, ckr-2, spc-1, jnk-1, unc-18, dep-1, egl-2, ldb-1, lin-59, Y97E10AR.1, gpb-1, lin-14, F26F12.3, glr-1, F32B5.7, DH11.5, cdka-1,
unc-2, che-3, frm-3, cam-1, lgc-39, dyf-2, sax-7, magi-1, egl-19, cha-1, zoo-1, bam-2, zfh-2, mig-38, ceh-44, toca-1, tbc-16, mpz-1, vab-3, ten-1, madd-4, unc-9, acy-2, ppm-1.H, qui-1,
olrn-1, miz-1, hst-3.2, ceh-6, acy-1, dgk-3, rimb-1, Y54G2A.26, ddr-2, unc-104, ptp-3, mapk-15, fmil-1, tag-180, dgk-1, Y43F8C.3, exc-7, mig-39, ncam-1, M03C11.1, unc-53, sipa-1, plx-2, ccb-1, unc-10,
sad-1, unc-70, C35E7.4, osm-1, F33G12.6, bug-1, agr-1, cfi-1, cest-19, gpa-7, rbf-1, che-2, cla-1, egl-30, ctbp-1, unc-73, unc-36, F47G4.4, F25F8.1, lim-4, marc-5, twk-2, unc-1, tol-1, rgs-1,
dpy-21, sup-37, trk-1, unc-33, unc-14, let-526, unc-79, unc-16, ceh-24, frm-8, C29H12.6, grk-1, Y67A10A.7, nhl-3, Y73F8A.5, mab-20, daf-3, F54E4.3, syg-1, C03H5.6, nca-2, lad-2, nrx-1, wdfy-3, set-19,
arcp-1, unc-103, K05F1.6, ptrg-1, rpi-2, unc-13, dop-5, ZK265.7, rig-3, unc-86, stn-1, daf-19, jac-1, anoh-2, rig-1, B0198.3, che-11, R04E5.8, fmi-1, W03G11.4, aex-3, ubc-17, slo-1, gcy-8, F53C3.5,
dlg-1, sol-1, cmk-1, cls-3, vab-1, pac-1, rgs-6, F28E10.1, rpm-1, C14A11.2, mfsd-6, jip-1, cbp-1, che-12, sax-3, plc-1, syg-2, clip-1, Y106G6G.2, set-16, ptp-1, T28D6.4, zfp-1, lrch-1, max-1
